GO term: L-threonine 3-dehydrogenase activity
Species: Sus scrofa
Database: Gene Ontology annotations
Description: Catalysis of the reaction: L-threonine + NAD+ = (2S)-2-amino-3-oxobutanoate + NADH + H+.
Identifier: GO:0008743
Parent terms: is a oxidoreductase activity, acting on the CH-OH group of donors, NAD or NADP as acceptor
Aspect: molecular function
Evidence codes: IBA biological aspect of ancestor; IDA direct assay; IEA electronic annotation; ISS sequence or structural similarity

Genes annotated directly (1):
- TDH (L-threonine dehydrogenase): enables, IDA PMID:7827500; IEA; ISS; IBA
